Gene list: Overlap syndrome
Species: Homo sapiens
Database: Enrichr library DisGeNET
Set type: genes associated with a disease
Resource: https://www.disgenet.org

Genes (29):
ABL1, ASXL1, CAST, CBL, COL12A1, COL1A1, DLAT, DNMT3A, EXOSC10, FLNA, HRES1, JAK2, MT-CYB, MT-ND1, MT-ND5, MT-TK, PAFAH1B1, PRSS27, PTPN22, RAB4A, RARS1, RNPC3, SCN5A, SF3B1, SMAD4,
SNRNP70, TET2, TTN, YWHAE
